Disease: autosomal recessive spastic paraplegia type 59
Species: Homo sapiens
Database: GenCC gene-disease validity submissions
Identifier: MONDO:0018416

Genes (1):
- USP8 (ubiquitin specific peptidase 8): supportive (autosomal recessive, Orphanet) PMID:24482476
